CAPN2
Homo sapiens, miEAA, miRTarBase mature

microRNAs (3):
hsa-miR-101-3p hsa-miR-7-5p hsa-miR-30a-5p
